Organism: Rattus norvegicus
Source: Alliance of Genome Resources disease annotations
Evidence codes: IEA electronic annotation

Associated genes (1):
- Cep290 (centrosomal protein 290): implicated via orthology, IEA based on CEP290 (Hsa)

Disease: Senior-Loken syndrome 6
A Senior-Loken syndrome characterized by the association of nephronophthisis resulting in end-stage renal disease in the second decade of life with retinal degeneration that has material basis in homozygous mutation in the NPHP6 gene on chromosome 12q21.
Identifier: DOID:0061280
Synonyms: SLSN6
Parent terms: is a Senior-Loken syndrome
